# AR (androgen receptor)

Organism: Homo sapiens
Source: ChEA3 tissue library, breast
Content: genes co-expressed with the factor in samples of this tissue

Co-expressed genes (300):
OR2B8, CTC-559E9.12, ZNF285CP, RP11-101E19.8, BPIFA3, KNCN, ZFP2, HOXB2, CABYR, TMEM105, RP11-312A15.1, SEPSECS, COQ5, ZNF734P, NOC2LP2, FAM166AP1, RP11-266E8.2, ARF1P1, OR4G11P, RP11-16P20.2, LL0XNC01-37G1.2, KRT8P46, GU182343.1, RP11-728L1.1, RP5-933K21.2,
GAPDHP53, LRIT2, RP11-1437A8.7, RP11-23E10.7, CTB-164L20.1, RP11-810F22.1, RP11-562I5.1, REXO1L9P, USP17L3, FAM47C, TUBB4BP5, CACNB1, KRT19P3, KRTAP22-1, IGHVIV-44-1, RP11-292K15.2, RP11-305L7.5, AL672296.1, RP11-476I15.5, CYMP, RPS27P5, VENTXP2, MPTX1, CH507-254M2.4, OR52Y1P,
RP11-453N3.1, RP11-383G10.1, MC3R, RP11-589C21.1, TRIM51CP, DNAJB8, AC080125.1, RP11-702L6.1, OR5BC1P, RP11-598O12.1, RP11-882I15.1, IQCF2, LIN28AP1, RP11-583F24.6, OPN1LW, SNX19P2, RP4-809F18.1, DPRXP7, PGAM4P1, CHEK2P4, AC006355.3, RPL23AP73, CDCA4P2, AC130709.1, CYP1D1P,
RP1-278E11.3, RFC5P1, DPPA5, RP11-15J23.1, DCLK3, RP4-764D2.1, RP11-169E6.3, MTCO2P7, RP11-17M15.2, RP11-509P12.1, HM13, RP11-93B21.1, RP11-551G24.3, RP11-349A22.2, PRAMEF28P, AC097374.2, AC023347.2, MTATP6P27, CIAPIN1P, SLC25A6P6, RP11-342M3.2, PGAM1P12, FAM163B, OR5AN2P, RPL7AP25,
RPL7P44, FAM86C2P, CYP4F60P, OR4K8P, TRIM64C, OR4F14P, RP11-467J12.3, RP5-1068B5.1, RP11-506B6.5, IL18RAP, PTGER4P2, ASH2LP1, CTD-2195M15.1, CTD-2356P16.6, OR2U1P, NAIF1, RP4-669B10.6, RP5-884C9.3, RPL7P16, SALL1P1, RP5-926E3.1, RPS19P6, RP11-959F10.4, ATP5MC1P7, HTR7P1,
RPSAP11, MTCYBP17, WDR82P1, CTD-2535P7.2, IGHV7-56, ODF1, BEAN1, OR1R1, CNDP2, RP11-119J18.1, RPS26P30, SLC9A3P3, ZNF215, RPL17P3, ARHGAP44, CABYRP1, TFDP3, CACNG3, MTCO1P7, RP11-321E2.11, NACAP5, SCN11A, EIF3KP2, RP11-392L5.2, RPL36AP29,
RIPPLY1, OR4F16, OR4F29, RP11-299H22.3, DUTP7, OR4D8P, TSPAN32, RP11-68E19.1, TOMM20P4, CSNK1A1P1, DHX9P1, AC073551.1, OR8J2, RP11-579D7.8, LL22NC03-23C6.12, RP11-77I22.4, CCM2, RP11-45J1.1, RP11-322E11.1, RP3-412A9.15, TRIM68, COLGALT2, IGSF22, OR1D3P, OR13H1,
RP11-177C12.4, ALG1L8P, PKMP5, OR7D4, KRTAP6-3, AF013593.1, OR11G2, LDHAL6B, LILRA3, RP11-463H24.1, RPL13P4, ACR, IGKV1-37, RTP2, MRPL15P1, AC130464.1, RP11-632K20.6, RP4-738P11.4, RP4-800O15.3, RP11-696F10.1, CEP89, UBTFL5, RP11-294C11.10, TMCC2, CAP2P1,
RP11-77B22.1, RP1-161N10.1, SGCD, CES5A, ITGAD, FAM181B, RP11-261C10.8, OCA2, KRT8P9, ADGB, AVPR2, ZNF461, AC074019.2, OR9K2, RP11-39C10.1, XTBD1, RP11-403P17.5, CTA-714B7.4, REXO1L12P, PRG2, ILF2P2, CTC-394G3.2, CH17-39B16.2, KRT43P, RP11-170L3.6,
KB-1572G7.4, MRGPRD, CLRN1, FMO10P, FABP5P14, KIF18BP1, PGAM1P1, MRPS21P9, RP11-466F5.9, ACTN4P2, RPS17P14, RP4-604G5.3, OR7E145P, TSBP1, OR2M4, ANKMY1, MTATP6P9, SHPK, TEP1, AC132008.1, RP11-402G3.6, PIEZO1P2, RP13-539F13.2, GBP7, RP5-1189B24.1,
IGKV1D-37, OR4A46P, ZFYVE19, RP11-40F6.1, CDK2AP2P3, TOMM22P6, KRT8P49, HNRNPKP3, FBN3, RP11-1348G14.7, RP13-177J6.1, RP13-177J6.2, AC004911.2, USP17L20, RP4-614C10.4, AC006499.1, RP11-263I1.1, RP11-270B14.1, RP11-544A12.5, IQCF4P, GRM8, RPL5P25, RP11-168P6.2, PCNPP2, CTD-2151A2.2,
RPL19P1, AIFM1P1, TSEN15P1, RP11-140I16.2, DEFB115, KIF1C, RP11-366M4.12, ELK1P1, RP4-533D7.3, OR4U1P, AC074367.1, RBPJP7, RP11-208C17.4, CTBP2P5, RP11-172C16.5, VN1R6P, FAM170A, IQSEC3P1, GAPDHP57, CASP1P1, RP11-235D19.2, WTAPP1, UBE2DNL, IQSEC3, RP11-441M10.1
